Organism: Homo sapiens
Source: MSigDB 2026.2.Hs, Human Phenotype Ontology

Members (18):
- BCOR (BCL6 corepressor)
- CCT3 (chaperonin containing TCP1 subunit 3)
- CIROP (ciliated left-right organizer metallopeptidase)
- CIROZ (ciliated left-right organizer protein containing ZP-N domains)
- CREBBP (CREB binding lysine acetyltransferase)
- EP300 (EP300 lysine acetyltransferase)
- FOXF1 (forkhead box F1)
- GJA1 (gap junction protein alpha 1)
- GNB2 (G protein subunit beta 2)
- JKAMP (JNK1/MAPK8 associated membrane protein)
- MAP3K7 (mitogen-activated protein kinase kinase kinase 7)
- NKX2-5 (NK2 homeobox 5)
- PPP1CB (protein phosphatase 1 catalytic subunit beta)
- PPP2R1A (protein phosphatase 2 scaffold subunit Aalpha)
- PUF60 (poly(U) binding splicing factor 60)
- SCAF4 (SR-related CTD associated factor 4)
- UGGT1 (UDP-glucose glycoprotein glucosyltransferase 1)
- ZIC3 (Zic family zinc finger 3)

Set: HP_HYPOPLASTIC_AORTIC_ARCH
Hypoplastic aortic arch. Underdevelopment of the arch of aorta. [https://orcid.org/0000-0002-0736-9199]
Exact source: HP:0012304
